Organism: Homo sapiens
Source: miEAA, miRTarBase mature

microRNAs (10):
- hsa-miR-3190-5p
- hsa-miR-3613-3p
- hsa-miR-3675-3p
- hsa-miR-3926
- hsa-miR-4321
- hsa-miR-4684-5p
- hsa-miR-4781-5p
- hsa-miR-548c-3p
- hsa-miR-6771-3p
- hsa-miR-744-5p

microRNA set: RNF207
